# medial cortex

Organism: Drosophila melanogaster
Source: Gene Ontology annotations
Aspect: cellular component
Evidence codes: IEA electronic annotation

A medial cortical band overlaying the nucleus which acts as a landmark for contractile ring positioning and plays a role in cell cycle regulation.

Genes annotated directly (1):
- RhoGEF64C (Rho guanine nucleotide exchange factor at 64C): located in, IEA

Identifier: GO:0031097
Synonyms: medial ring
Parent terms: is a cell cortex region; part of cell division site
